GO term: motilin receptor binding
Species: Bos taurus
Database: Gene Ontology annotations
Description: Binding to a motilin receptor.
Identifier: GO:0031788
Parent terms: is a G protein-coupled receptor binding
Aspect: molecular function
Evidence codes: IBA biological aspect of ancestor; IEA electronic annotation

Genes annotated directly (1):
- MLN (motilin): enables, IEA; IBA
